Organism: Mus musculus
Source: Alliance of Genome Resources curated wild-type expression
Aspect: anatomical structure

Genes expressed here (62):
- Acta2 (actin alpha 2, smooth muscle, aorta): (TS26, immunohistochemistry) PMID:22730381
- Arnt (aryl hydrocarbon receptor nuclear translocator): (TS23, RNA in situ) PMID:12502753
- Aspn (asporin): (TS23, RNA in situ) PMID:11152695
- Atp1a1 (ATPase, Na+/K+ transporting, alpha 1 polypeptide): (TS27, RNA in situ) PMID:7573462
- Ca15 (carbonic anhydrase 15): (TS22, RNA in situ) PMID:17626619
- Ca8 (carbonic anhydrase 8): (TS22, RNA in situ) PMID:17626619
- Cd248 (CD248 antigen, endosialin): (TS24, knock-in reporter) PMID:21402174
- Cdkn1c (cyclin dependent kinase inhibitor 1C): (TS20, RNA in situ) PMID:15888726
- Cited2 (Cbp/p300-interacting transactivator, with Glu/Asp-rich carboxy-terminal domain, 2): (TS25, knock-in reporter) PMID:18358466
- Cnn1 (calponin 1): (TS22, RNA in situ) PMID:8550594
- Colec11 (collectin sub-family member 11): (TS21, immunohistochemistry) PMID:21258343
- Crybg1 (crystallin beta-gamma domain containing 1): (TS23, RNA in situ) PMID:9716656; (TS21, RNA in situ) PMID:9716656
- Dll1 (delta like canonical Notch ligand 1): (TS23, knock-in reporter) PMID:10473134; (TS22, knock-in reporter) PMID:11044610; 1 more
- Dmd (dystrophin, muscular dystrophy): (TS20, RNA in situ) PMID:7987307; (TS20, RNA in situ) PMID:1429837
- Dspp (dentin sialophosphoprotein): (TS20, immunohistochemistry) PMID:16937369
- Egfl6 (EGF-like-domain, multiple 6): (TS22, RNA in situ) PMID:11044626
- Erg (ETS transcription factor): (TS25, immunohistochemistry) PMID:21060730
- Esrrg (estrogen-related receptor gamma): (TS19, immunohistochemistry) PMID:21138943
- Ezh2 (enhancer of zeste 2 polycomb repressive complex 2 subunit): (TS21, immunohistochemistry) PMID:21630475
- Foxa2 (forkhead box A2): (TS20, immunohistochemistry) PMID:8813084
- Foxn4 (forkhead box N4): (TS23, knock-in reporter) PMID:21438071
- Foxo1 (forkhead box O1): (TS26, knock-in reporter) PMID:21397048
- Gas1 (growth arrest specific 1): (TS21, immunohistochemistry) PMID:11356029
- H1f10 (H1.10 linker histone): (TS23, immunohistochemistry) PMID:28766996
- Hectd1 (HECT domain E3 ubiquitin protein ligase 1): (TS28, knock-in reporter) PMID:31301385
- Hmga2 (high mobility group AT-hook 2): (TS21, RNA in situ) PMID:17332316
- Hoxb5 (homeobox B5): (TS25, immunohistochemistry) PMID:9450632; (TS27, immunohistochemistry) PMID:9450632
- Ifitm1 (interferon induced transmembrane protein 1): (TS28, knock-in reporter) PMID:23115618
- Irx1 (Iroquois homeobox 1): (TS21, RNA in situ) PMID:11472847; (TS20, RNA in situ) PMID:11472847
- Irx2 (Iroquois homeobox 2): (TS21, RNA in situ) PMID:11472847; (TS20, RNA in situ) PMID:11472847
- Itga3 (integrin alpha 3): (TS21, RNA in situ) PMID:9019241
- Lrrc32 (leucine rich repeat containing 32): (TS22, RNA in situ) PMID:8840187
- Mia (MIA SH3 domain containing): (TS21, RNA in situ) PMID:18342301
- Mki67 (antigen identified by monoclonal antibody Ki 67): (TS23, immunohistochemistry) PMID:28766996
- Muc1 (mucin 1, transmembrane): (TS22, immunohistochemistry) PMID:1425334
- Myh11 (myosin, heavy polypeptide 11, smooth muscle): (TS24, knock-in reporter) PMID:33356387
- Nexmif (neurite extension and migration factor): (TS21, RNA in situ) PMID:19524067
- Nkx2-1 (NK2 homeobox 1): (TS24, immunohistochemistry) PMID:16949035; (TS20, immunohistochemistry) PMID:8813084; 1 more
- Pcdh15 (protocadherin 15): (TS22, RNA in situ) PMID:11429292
- Plagl1 (pleiomorphic adenoma gene-like 1): (TS20, RNA in situ) PMID:15888726
- Plxnb1 (plexin B1): (TS21, RNA in situ) PMID:18799546; (TS23, RNA in situ) PMID:18799546
- Por (cytochrome p450 oxidoreductase): (TS24, RNA in situ) PMID:10633870; (TS21, RNA in situ) PMID:10633870
- Ppp1r3b (protein phosphatase 1, regulatory subunit 3B): (TS24, RNA in situ) PMID:16949035; (TS21, RNA in situ) PMID:16949035
- Prdm6 (PR domain containing 6): (TS26, RNA in situ) PMID:16537907
- Prkci (protein kinase C, iota): (TS22, RNA in situ) PMID:16931174; (TS20, RNA in situ) PMID:16931174
- Prkcz (protein kinase C, zeta): (TS22, RNA in situ) PMID:16931174; (TS20, RNA in situ) PMID:16931174
- Ptprk (protein tyrosine phosphatase receptor type K): (TS22, RNA in situ) PMID:9510027
- Rbp7 (retinol binding protein 7, cellular): (TS22, RNA in situ) PMID:11022035
- Rian (RNA imprinted and accumulated in nucleus): (TS23, RNA in situ) PMID:21305344
- Scgb1a1 (secretoglobin, family 1A, member 1): (TS27, immunohistochemistry) PMID:23466739; (TS26, immunohistochemistry) PMID:22730381
- Sema3c (sema domain, immunoglobulin domain (Ig), short basic domain, secreted, (semaphorin) 3C): (TS23, RNA in situ) PMID:11442635; (TS25, RNA in situ) PMID:11442635; 1 more
- Sema4d (sema domain, immunoglobulin domain (Ig), transmembrane domain (TM) and short cytoplasmic domain, (semaphorin) 4D): (TS21, RNA in situ) PMID:18799546; (TS23, RNA in situ) PMID:18799546
- Serpina5 (serine (or cysteine) peptidase inhibitor, clade A, member 5): (TS24, immunohistochemistry) PMID:20229239; (TS22, RNA in situ) PMID:20229239
- Sod1 (superoxide dismutase 1, soluble): (TS22, RNA in situ) PMID:17786570; (TS23, RNA in situ) PMID:17786570; 2 more
- Sox2 (SRY (sex determining region Y)-box 2): (TS26, immunohistochemistry) PMID:40177910
- Spred2 (sprouty-related EVH1 domain containing 2): (TS20, knock-in reporter) PMID:20882678
- Tagln (transgelin): (TS22, RNA in situ) PMID:8575061; (TS21, RNA in situ) PMID:8575061; 1 more
- Tgfb1i1 (transforming growth factor beta 1 induced transcript 1): (TS24, RNA in situ) PMID:11437454
- Tgfbi (transforming growth factor, beta induced): (TS24, RNA in situ) PMID:12963107; (TS21, RNA in situ) PMID:12963107; 4 more
- Thbd (thrombomodulin): (TS21, immunohistochemistry) PMID:28306049
- Trim37 (tripartite motif-containing 37): (TS22, RNA in situ) PMID:11578880
- Trpv1 (transient receptor potential cation channel, subfamily V, member 1): (TS27, immunohistochemistry) PMID:16142452; (TS28, immunohistochemistry) PMID:16142452

Further genes annotated to more specific terms (109):
Abcf1, Acsm1, Adamts15, Adgrf5, Ahr, Akr1c6, Ascl1, Atp6v1b1, Axin2, Bcor, Bicc1, Bmp4, Calca, Cd2ap, Cdh1, Cebpa, Cebpd, Cfap161, Clock, Col18a1, Col2a1, Col6a1, Cyp2f2, Dag1, Des,
Eln, Epas1, Fam124b, Fgf10, Fosb, Foxa1, Foxf1, Foxf2, Foxj1, Foxp2, Fus, Fut4, Gmnc, Gprc5a, Gpx4, Hgf, Icam1, Igf1, Igf1r, Igfbp4, Igfbp5, Ism1, Jag2, Kdr, Kit,
Krit1, Krt8, Lama1, Lamc1, Lamc2, Mc1r, Mcidas, Med1, Met, Mgp, Muc5ac, Myc, Mycn, Ndrg2, Neo1, Nid1, Nkx2-9, Notch1, Notch2, Notum, Npas1, Nrp2, Pak1, Pdgfc, Pecam1,
Phpt1, Plxna1, Popdc1, Ptch1, Rarb, Rarg, Reg3g, Scgb3a1, Scgb3a2, Scx, Sema3a, Sema3f, Sfi1, Sfta3, Sftpb, Sftpc, Sod2, Sox9, Spry2, Tdg, Tead3, Tff3, Tgfb1, Tmem132a, Tnfrsf11b,
Tnfrsf19, Trp63, Ugt2b34, Upk3a, Vangl2, Vwa2, Wdr35, Wls, Wnt7b

Structure: lobar bronchus
Identifier: EMAPA:32696
Parent terms: is a bronchus; part of lung
Child terms with annotated genes: left lung rudiment lobar bronchus (6); left lung lobar bronchus (14); right lung lobar bronchus (10); lobar bronchus epithelium (101); lobar bronchus mesenchyme (22); lobar bronchus vascular element (2)
